# synaptic vesicle recycling

Organism: Homo sapiens
Source: Harmonizome dataset GO Biological Process Annotations 2023
Set type: biological process
Association: gene-biological process associations from curated gene annotations
Measurement: association by literature curation

The trafficking of synaptic vesicles from the pre-synaptic membrane so the vesicle can dock and prime for another round of exocytosis and neurotransmitter release. Recycling occurs after synaptic vesicle exocytosis, and is necessary to replenish presynaptic vesicle pools, sustain transmitter release and preserve the structural integrity of the presynaptic membrane. (Gene Ontology, GO_0036465)

Genes (45):
- AMPH (amphiphysin)
- AP2B1 (adaptor related protein complex 2 subunit beta 1)
- AP2M1 (adaptor related protein complex 2 subunit mu 1)
- AP2S1 (adaptor related protein complex 2 subunit sigma 1)
- AP3B2 (adaptor related protein complex 3 subunit beta 2)
- AP3D1 (adaptor related protein complex 3 subunit delta 1)
- AP3M2 (adaptor related protein complex 3 subunit mu 2)
- AP3S1 (adaptor related protein complex 3 subunit sigma 1)
- AP3S2 (adaptor related protein complex 3 subunit sigma 2)
- BLTP1 (bridge-like lipid transfer protein family member 1)
- CANX (calnexin)
- CDK5 (cyclin dependent kinase 5)
- DNM1 (dynamin 1)
- DNM2 (dynamin 2)
- DNM3 (dynamin 3)
- FCHO2 (FCH and mu domain containing endocytic adaptor 2)
- GIT1 (GIT ArfGAP 1)
- GIT2 (GIT ArfGAP 2)
- NLGN1 (neuroligin 1)
- NLGN2 (neuroligin 2)
- NLGN3 (neuroligin 3)
- NLGN4X (neuroligin 4 X-linked)
- NLGN4Y (neuroligin 4 Y-linked)
- OPHN1 (oligophrenin 1)
- PACSIN1 (protein kinase C and casein kinase substrate in neurons 1)
- PIP5K1C (phosphatidylinositol-4-phosphate 5-kinase type 1 gamma)
- PLD2 (phospholipase D2)
- RAB3A (RAB3A, member RAS oncogene family)
- RAB5A (RAB5A, member RAS oncogene family)
- SNCA (synuclein alpha)
- SNCB (synuclein beta)
- SNCG (synuclein gamma)
- STON1 (stonin 1)
- STON2 (stonin 2)
- STX1A (syntaxin 1A)
- SYNJ1 (synaptojanin 1)
- SYNJ2 (synaptojanin 2)
- SYT1 (synaptotagmin 1)
- SYT2 (synaptotagmin 2)
- SYT5 (synaptotagmin 5)
- SYT7 (synaptotagmin 7)
- SYT8 (synaptotagmin 8)
- VAMP2 (vesicle associated membrane protein 2)
- WNT3A (Wnt family member 3A)
- WNT7A (Wnt family member 7A)

Link: http://amigo.geneontology.org/amigo/term/GO_0036465
